# SLC46A1

Organism: Homo sapiens
Source: miEAA, miRTarBase mature

microRNAs (31):
hsa-miR-6793-3p, hsa-miR-518a-5p, hsa-miR-130b-3p, hsa-miR-629-3p, hsa-miR-1238-5p, hsa-miR-6867-3p, hsa-miR-6895-5p, hsa-miR-580-3p, hsa-miR-301b-3p, hsa-miR-3666, hsa-miR-6844, hsa-miR-4511, hsa-miR-1909-5p, hsa-miR-301a-3p, hsa-miR-4758-5p, hsa-miR-130a-3p, hsa-miR-454-3p, hsa-miR-4658, hsa-miR-19b-3p, hsa-miR-8081, hsa-miR-3682-5p, hsa-miR-6814-5p, hsa-miR-4295, hsa-miR-449b-3p, hsa-miR-561-3p,
hsa-miR-527, hsa-miR-18a-3p, hsa-miR-6790-5p, hsa-miR-19a-3p, hsa-miR-4713-5p, hsa-miR-138-1-3p
